ROCK1 (Rho associated coiled-coil containing protein kinase 1)
Homo sapiens, KEA3, prePPI library

Content: binding partners predicted by PrePPI

Interacting proteins (1586):
CAND1, CLK1, TRIM15, DUSP16, SGK2, ARHGAP17, ITGA6, CCND3, HIPK1, KLHL9, PPP1R2B, MAP3K14, ACTN1, FLNA, CD28, FMN2, PKD1, NCK1, RAB3IP, SIK1, ACVR1C, PRKACG, MLX, DGKZ, SBK1,
VAV3, COPB1, CDC16, RDX, BECN1, TIAL1, STRADB, CSF3R, ANGPTL3, ARPC2, CERCAM, TLX3, RAB21, LARP4, PIM1, TAB2, RAPGEF2, MYLK, VAV1, EXOC6, PPP1R12A, SPTB, XRCC2, EIF2AK3, SH2D3C,
RAB11B, HNRNPA0, MYH7, RAB31, APOA1, STAT5B, F2RL1, RHOC, DNAJC13, MAST1, CDC34, ADORA1, MAP2K2, RALA, LCK, VPS4B, FNDC3A, AGAP3, CASK, CDC42BPG, PPT1, PXK, CCND2, S100P, S100A6,
CDC37, ADAM10, KLHL20, CAP1, RAB37, FGF2, CUL2, EIF2AK4, KIF5B, CUL1, STK32C, PLS3, RBPJ, VIM, MRAS, TAX1BP1, PRSS3, DOCK7, PRKCE, SEPTIN2, AIMP1, UBE2B, SRC, MCF2L, CTR9,
PRPF40A, S100A14, RHOV, MAST3, STX4, TNFRSF21, PPP1R2, PSMD4, BRSK1, RAB1A, MYO9B, PRAG1, ZZZ3, FZR1, IL2RB, ARFIP2, PKN3, PARD6G, MAPK15, MAX, UBR2, BTRC, MSH6, MSH2, BMP2K,
CDC42EP2, CREB1, SPTBN5, RABL2A, PRRX2, ARHGAP29, S100A2, SOX2, LBX1, NOL8, GIT2, ANP32B, IQSEC1, ARHGEF7, BBS4, MAPK3, SIN3A, PRKAR1B, OPA1, RND2, XIAP, ANKRD12, PDPK1, CDC27, CHUK,
LIG4, NKIRAS1, EPO, PAFAH1B1, KIDINS220, ATF1, FGFR2, BLOC1S6, RB1CC1, CDK8, CCNA2, ALMS1, STAT5A, CD74, CNKSR1, CAMK1D, MYO1A, BIRC5, FERMT3, NEDD4, TSSK6, PDGFRA, TAOK2, ATP7A, GTF3C3,
SPPL3, CAMK2D, H2AC6, CHEK1, PTPRG, SCAF8, RALGPS2, UBE2D1, PIK3C3, TNF, LIMK2, CREBBP, CCNY, CORO1C, RAB4A, SGMS1, NEB, WASHC4, BBS7, ACTR3, SH2B1, LRRK2, DOCK2, SHC1, TRIM28,
LMTK1, SRSF1, HNRNPU, FKBP5, ANKIB1, PRKCH, ARHGEF28, UBR5, RAB6C, NRK, PSMA3, EPHA10, DDX3X, ARHGEF6, NEBL, SLC25A5, SRP72, SEPTIN10, MALT1, CYTH4, CDKN1B, CDKN1A, CBL, CCNYL1, TNXB,
EZR, BAZ2B, MAP3K13, GNA11, RAB24, SNAP25, YWHAG, PSMD1, VANGL2, PDLIM7, PROP1, TSSK3, RAB30, MAP3K3, HIPK2, CRKL, MAPK9, RPL23A, ARL8A, POC1B, MATR3, SCFD2, DYNC1LI2, FGFR3, CSNK1E,
RAB14, RHOT2, ULK1, BRD10, MAP3K4, MAPKAPK5, SNRK, JAK1, PPP2CB, DRD2, EPHB2, CUL4B, TMEM67, STKLD1, PIK3C2A, CELSR1, RAB11FIP4, CHEK2, RPS6KA6, ITGA5, TOR1AIP1, KDM4B, CDK9, HDAC6, EML4,
ABI1, PDPK2P, SLTM, REM1, MYLIP, ITSN2, HRAS, RASSF1, NEK3, OFD1, HIPK4, MAP3K7, CD79B, FTHL17, CUL5, ARHGEF18, BIRC3, TOP2B, APC, CLASP2, ITGA4, PYGO2, STMN4, PCNT, MAP2K7,
NEDD9, LATS2, MYH10, PRKDC, YWHAQ, FBXL5, PTK2B, RHOD, BAIAP2L1, ARGLU1, ARHGEF38, TCF7L2, TBCK, BMPR1A, RASA1, RNASEL, NUMB, PLEKHA3, VCL, TRNT1, RAB29, RAB9A, CSNK1A1L, INCENP, GCLC,
GRK4, EXOC5, TPM1, MYLK2, HELLS, MYO5A, MAP3K11, WEE1, BARHL2, DOCK1, IGF1R, PIGT, ATR, PRP4K, FGD4, RPS6KB2, CXCL3, GTF2B, UPF2, GEM, AKTIP, BRWD3, CDC42EP4, SIK3, SFN,
JUN, NEIL3, IL6ST, ING4, PABPC4, CDK2, RGL1, RASEF, FN1, CALD1, KLHL21, ESYT2, GRK6, FGD3, ROPN1B, PRKAA2, FEM1B, AGAP1, FNTA, YWHAB, OBSCN, HSPA9, STIM2, MAP4K1, TRIP10,
ELP2, KRAS, B2M, RAP1GDS1, RAB33B, SHOC2, P2RX7, PRKX, DR1, HGS, RAB18, PHIP, SNCA, GDF2, RAB5A, RELA, C3AR1, UHMK1, STK11, RAB2A, CASP8, PCNX1, CLVS1, RPL27A, GCLM,
PAN3, RIOK2, CAB39L, ACTG1, PPP2CA, RTKN, CDKL3, MON2, CDK6, PIK3R4, CYTH2, CCNB2, SYNCRIP, RASL10A, IRAK1, SNX6, BCAR1, CDK11A, IRAK4, ACTN4, VDR, GRAP2, ARAP1, PRKACB, ACTN2,
ITCH, RBM39, SOCS1, FGF8, MRE11, H2AZ1, PABPC1, DCLK3, XRCC5, F7, POGK, HNRNPA2B1, HBEGF, RASD2, BIRC2, CPLX2, CDC14A, PKN2, TMX1, SLITRK1, CSNK2B, RAF1, STK36, RBM27, OPHN1,
SLC71A1, MARK2, GSK3A, SELPLG, CETN2, EVX1, CSE1L, S100A8, BRCA2, H2AC12, GUCY2F, DNAJC5, CD2AP, SLC25A6, H2AC21, VPS45, PAK3, TNKS2, PIM3, RAB4B, FBXO8, ZC3H7A, NR4A2, SQSTM1, ARHGAP24,
MYCBP2, TSGA10, RAC2, API5, MASTL, MAPK6, EDN2, RAB40A, TGFB3, MAP4K2, MYH14, RASD1, NDC80, RPRD1B, RIPK3, SF3A1, FEM1C, MSN, MYO3A, HSPA5, ZFC3H1, BIRC7, EVL, PPFIA1, RHOG,
CDK1, DYNC1H1, CSNK2A1, FGG, SMARCA4, ASCL1, RHOF, PLEKHA7, USP7, MYO7A, G2E3, MYBPH, SH3GLB1, NPTN, NEK4, CALCA, PSPC1, WDR44, RIOK1, KSR2, STK33, SMAD6, MCF2, STX6, SMC4,
CCNL2, EPB41L1, CKS1B, ARRB2, MAU2, RAB26, MACF1, MAST4, CEACAM5, PRKAA1, ALS2, CDK13, RAP2B, ARL5A, ANLN, NKX6-1, DVL1, RREB1, G3BP2, GNAI3, CDK7, ESR2, RAB36, CLTC, DNM3,
RND1, TEC, RHOH, TYK2, GINS1, CHRNA10, CRNN, HECTD1, NOTCH2, TLN1, MTSS1, RICTOR, ACVR1, CAV2, CAMK2A, KNDC1, G3BP1, GMDS, GRK5, NFKB1, RAB10, ZFYVE9, H2AC20, MYH9, ATP2C1,
STAG2, MYH11, RASGRP4, WASL, TPM3, ZFAND5, CFAP206, GNAO1, POU3F2, FURIN, RAB35, ARFGEF1, UBD, FERMT1, STAM2, HERPUD2, MAPKAPK2, PF4, CLK4, NUCLEOLIN, DST, THRAP3, NAA16, GRB2, NEK10,
MAPK13, ACBD3, DAPK2, PIM2, PLK2, ITGA1, RAB3C, SPOPL, VCAM1, ARL6, CDK4, RASL11B, NRAS, RAP2A, PIK3R1, EPHA8, TMEM14A, KIF23, TNKS, RCC1, STK39, CCNB1, RIOK3, TGFBR2, HSPA4,
ACTB, ACVR2A, F2R, EVI5, DMD, RNF146, ARL8B, BMPR2, TAOK1, ITGB3, MINK1, CCL5, NUAK1, FASLG, BRSK2, TP53BP2, SLAIN2, RAB27B, IL6R, PLK4, UBE2I, IKBKB, NCOR1, TIMM9, CABLES1,
HIF1A, SOCS2, EPHA2, ARRB1, MAP3K8, LCP1, IL12B, PNCK, STX3, CDKL1, TRAF6, B3GNT2, BBS10, TLK1, MED23, ATP1B1, PLD2, DVL3, PLEK, RAB8A, ESPN, FES, RNF20, AAK1, PPP1CB,
PLK1, RNF6, PRKCD, CDK5R2, RHOB, GHR, MOS, ERBB4, RAB6A, SCYL3, CDC7, MAP3K5, KSR1, SPECC1L, SNCB, JAK3, RAB20, STK3, DYNC2LI1, CDKN2A, DDX42, MAP2K3, RND3, RHOBTB2, DPYSL2,
ARHGAP5, PPIL4, PNN, SPTAN1, MCL1, NOTCH1, HTT, NEK7, MAPRE3, ITGB1BP1, VPS33B, RAB28, EIF3A, PLEKHA1, AHCTF1, BIRC6, BCL2, BUB3, CASP7, TP53, DSP, OGT, CAMKK1, EPB41L5, FGD2,
CDC42, HUNK, SCFD1, RAB3B, MYL9, TESK2, AKT2, NKX6-3, MIER1, CFL1, SELP, RABL2B, MAP2K4, PLCB4, CDC23, EPS15, FARP1, TSC2, GNAQ, RABL3, TNK2, PRDX3, TNFSF11, PARD3, HNRNPA1,
RHOA, EIF2AK2, DNAJC27, TNIK, TARS1, PDS5B, CUL4A, NEK9, RPS6KA3, CALU, SSH1, WIPF1, ING2, B4GALT1, TESK1, IL5, RAB1C, PXN, PRKCB, FRMD7, IRAK3, DCLK1, PLCG2, ANKRD44, RIPK1,
DYRK2, GFAP, GTF2A1, PRKG1, FAM124A, NXF1, NET1, CSNK1A1, SKIL, PAN2, MYH6, PLD1, VTI1B, CECR2, USP9X, HSPD1, RPS6KA2, BCAR3, CDK12, SRPK1, RSF1, UBC, CSK, YBX3, RAB2B,
ATM, DLX1, NUAK2, JMY, MAPK11, MAP4K3, FCHO2, VCP, AMHR2, CEP162, KIF2A, PSKH2, PHKG2, CDK5R1, RAB11FIP3, AIFM1, CABLES2, HNRNPR, KDR, GUCY2D, C2CD3, UCN, STXBP3, ULK4, SIX1,
CDC25A, PEX2, HACD3, TNFAIP8, RHOU, DOCK9, ARL1, SPTBN2, PSKH1, CLIC4, HNRNPH3, H2AC11, TRAF3, PDCD6IP, RIPK2, CCP110, BARD1, SPEG, TNR, IRS2, PSMD10, MTOR, BBS2, SKA2, FOXO1,
DNAJB14, BAG4, BAIAP2L2, SON, ARAF, SIX4, RAB9B, WWP1, LLGL2, PLPP1, IRS1, CDC42BPA, NFASC, SPTBN1, ITGB2, ONECUT1, CRMP1, AKAP13, RAB15, PDS5A, TSSK1B, WDR48, RCOR3, TLK2, STAT3,
SPTA1, PRKAB1, NPAS1, NKX2-8, FYN, CSNK2A3, FRMD5, DOK2, CEP63, RAP1A, MYH3, MAGEB4, RHEB, DAPK1, LYN, RBM12B, BCL6, CCNT1, CACNA1A, CD164, PBX3, ANGPT1, CAPZA1, ERN1, MAP3K2,
GOLGA5, AGT, DCC, SERBP1, AKT1, TRAF5, NKX2-5, CHMP3, PCDHGC5, XRCC4, USP16, RBM17, SH2B2, PTPRF, DYRK1A, LZTS1, TP63, MAPK1, GRK7, ADD1, NSL1, SEPTIN6, SYTL2, LYST, MYO3B,
SOCS3, GRK1, H2AC4, IL16, MAPKAPK3, CILK1, RPS6KA5, ADAM17, PSME3, SUZ12, ACAP2, GRM4, DES, TRPM7, TRIB1, ARHGAP6, SLK, CDK3, CYFIP1, PRMT9, BRAP, SSB, CCNG2, CSNK1G3, CDC5L,
KCNIP3, POU4F1, STX1A, SRPK2, TERF2, PCM1, CTNNA2, YWHAH, FTH1, OLR1, CASP6, RRAS, SMAD1, MARK1, ROCK1, PRKCI, ACTN3, DAAM1, ESR1, TNPO1, C5, HSPA8, MAP3K20, PSEN1, PAK1,
SMC2, FLT1, AZU1, EPHA3, MELK, SMAD3, ITK, SGK1, RABEPK, CDK5, ULK2, BID, E2F4, MAP4K5, IQGAP1, PRKACA, RABL6, FOXJ1, RAB22A, IFT27, RBL1, SOS1, BAIAP2, SMAD4, RPS6KC1,
YWHAE, RB1, SNPH, GRAP, SNX2, PTPN11, NUFIP2, USP39, CX3CL1, DDX5, ACVR1B, RACGAP1, PALS1, SACS, BRAF, HNRNPDL, RAB34, CAPN7, ING3, NEK2, EPHA4, CIT, LAMC1, RAB43, CLASP1,
SMARCA5, BAZ1A, STK26, STMN3, ARFGEF2, CCND1, PRKD3, VAV2, SS18, CKAP5, ERN2, ONECUT2, VPS4A, NPM1, STRN, RASA2, ROCK2, CDC42EP1, HSP90AA1, SOD2, BMPR1B, AFG2A, CYTH1, MAP4K4, PPFIA4,
ALB, PARD6A, RAC1, MAPK14, EPB41L2, GOLGA4, RAB6B, SPTBN4, SMARCAD1, GNA13, NUSAP1, GSK3B, LHX4, MYH4, KRT9, TLR2, PBRM1, VARS1, RPRD1A, RAB3D, TOP1, CCDC88A, VAMP3, POLR3C, SOX4,
RAB38, FGFR1, VEGFB, LPAR3, SCYL2, WFS1, BRCA1, ITGB4, IFT70A, CXCL8, MYL12A, BCL10, XPO1, UHRF2, MARK4, PDGFRB, TNS3, HIPK3, EGFR, CPAP, CSNK1D, PSMA2, CCNT2, KIT, H2AX,
MAP2K6, FEZ2, INSR, PPIA, TPT1, CAPRIN1, TGFBR1, CDK11B, SRF, RPGRIP1L, SRMS, EIF2S1, MAPK12, MAP2K1, CCNK, PHKG1, HSPA2, AURKC, H2BC15, PPP4R1, CNTROB, TBL1XR1, DNAJA1, RAB40AL, NCK2,
PLEKHG3, TSSK4, BAG3, AURKA, SCAI, STAG1, TTN, MEX3C, GDNF, STAT1, POU4F3, PKN1, RHOJ, TSSK2, EPS8, CFTR, RYK, PEAK1, PRLR, BAZ1B, SELE, SHC2, H2BC14, MAPK8IP2, NGF,
AGAP2, LRRK1, INSRR, FERMT2, DVL1P1, SPDL1, SPAG9, MAP2K5, GNA12, APAF1, CCNC, RAB40C, UBQLN1, ANKRD10, ARHGEF37, BTK, SDCBP, PCSK6, RAB8B, BARHL1, SIRT1, INTS13, TBK1, ANKFY1, RAB33A,
NLK, MTSS2, ABL1, ARHGAP26, PDGFB, PPP1CC, STK24, FARP2, LMO2, DVL2, CRH, RBM25, ERBIN, CDKN2D, UBE3A, PICK1, ERAS, IBTK, BMS1, STXBP2, NEFL, MAN2A1, KDM6A, RAB5B, SMNDC1,
DAPK3, VPS33A, INF2, LIMA1, PECAM1, DAXX, CPLANE2, RAPGEF6, S100A7, MAP3K19, LPXN, AGTR1, GAK, RAB5C, HNRNPM, PRKCA, NOX5, PAK4, RERG, FER, BAG2, PLK3, MAPK8IP3, RRAS2, DMPK,
FGFR4, SLF1, FKBP4, ABI2, BRD4, RALGPS1, CERT1, TENT4A, HMGB1, TSG101, PRKAR2A, PIK3R2, NTRK1, STK35, CAMK1, TPCN1, EXOC4, RRAD, STXBP1, RAB27A, ACVRL1, SPART, CSNK2A2, RAD21, WASHC2A,
YES1, CSNK1G1, SNX1, CAPZA2, PDCD6, BUB1, GRK3, CBLL1, NKIRAS2, DOK1, H2AC25, MIA3, PFN2, MATK, MIS18BP1, CTNNB1, HOXA1, CDK14, WNK1, EPHA1, PPP1CA, PRNP, NEK6, RAB3A, CDKL5,
MSX1, CXCL10, LMX1B, JRKL, NEK8, HOXB1, PIAS1, ANXA2, RAB12, SEPTIN3, RAB23, MAPRE1, APP, CCL2, RFC1, ROR2, RAPGEF3, NEURL1, DNAI2, CCKAR, BCLAF1, TAL1, RAB1B, OXSR1, DMTF1,
RAC3, TERF1, BIN3, H2BC21, SOS2, WDR11, PRKD2, PRKCQ, PDX1, NEDD1, MAP3K1, AURKB, SYK, NFYB, HMGB2, DICER1, GAS7, PSEN2, PARD6B, ANAPC4, STK17A, NAIP, ILK, CLK3, STK38,
PAK6, PLEKHA2, CXCL12, L1CAM, SPAST, BCL3, RPAP3, RAB11A, STK4, RALB, ARF6, SEPTIN4, H2AZ2, RAP1B, MSX2, RTN4, NEK5, EP300, CCNG1, VRK1, DCTPP1, STX2, NRBP2, SGK3, RAP2C,
STK17B, TTLL3, PRKCZ, BARX2, CRK, H2AC1, RAD23B, PDCD10, CCNA1, CD209, SEPTIN7, KALRN, SMC3, CLN3, RAB17, FGD1, UBTD2, SIK2, MKNK1, GAB1, KRIT1, PRKG2, MARK3, TLX2, JMJD1C,
CD40LG, RAB7A, NUS1, SEPTIN5, RPS6KB1, RHOT1, LIMK1, YWHAZ, MAPK8, PRKAR2B, ITGAL, RCOR1, CUL3, CLEC4M, DHX15, CCDC186, CAB39, PTK2, ERBB3, CDC42BPB, DDR2, AKT3, MYH2, RHOQ, ATF5,
S100A9, TCF3, CFLAR, AGGF1, RASL10B, MACROH2A1, CASP3, BMX, EPHA7, GTPBP4, PAK2, MAP3K6, TENT4B, GRK2, NFKBIA, CHRNB2, GFUS, CDK20, CTNNA1, PIK3CA, SHROOM1, PRKAR1A, MIXL1, EDN1, ARX,
PAK5, BCL2L1, IFT88, RRAGC, PDLIM5, FUT8, STX7, GBX2, ABL2, ARHGEF2, ITGAV, PTBP2, HSP90AB1, CSTF3, IQCF5, SUMO1, SORBS1, JAK2, RHOBTB1, PABPC1L, BRWD1, POU3F3, NF2, AIPL1, SYNE1,
SRPK3, GPR55, SMC1A, FAS, DLG1, IRAK2, EDNRB, RAB40B, BBS5, WASF2, BAG1, ATG5, CHRNA2, SKP1, FTL, PIK3CB, SUMO2, SMURF1, BRD7, UBE2D3, RPS6KA1, RANBP2, PRKD1, ANXA11, H3-4,
BAG5, MYC, ITGB1, ACTA1, MRPL47, UBQLN2, SNX4, GUF1, CCNE1, PLA2G1B, GNB1, DNAJA2, EPHB1, ITSN1, EXOC6B, STK38L, ECT2, SHC3, NKX2-3, TRIO, LATS1, DCLK2, DIAPH2, ARHGAP10, ELAVL1,
ARHGAP42, MYL12B, SMAD2, APOA4, MAP3K15, TCERG1, CCNF, HDAC2, SP1, CNTF, ARHGEF11, TP73, STK25, FRS2, ITGAM, PIK3R3, ARFIP1, MIB1, MAPK4, NEK1, RASGRP3, TRIM23, PRKCG, NKX2-1, CDK15,
MNAT1, PPIG, DSTYK, CENPV, CHMP1B, BCR, NBN, PIK3CG, RIT1, PSME2, CCNE2, CYTH3, EPHB3, RBBP4, STK40, APOE, HOXA7, KRCC1, HNRNPH2, RAN, RAB25, PTEN, ERBB2, TRIB3, SEC61A1,
PPWD1, HSP90B1, MAP3K10, UTRN, INPPL1, RET, DENND1B, CEP170, ICAM1, CEP350, WAS, HNRNPK, MAST2, CAMKK2, ARHGAP4, PAICS, RASGRF1, CD8A, RPS6KA4, PTK7, FGD6, DYRK1B, LHX6, BUB1B, BDNF,
TTBK2, EPB41, TAOK3, DYRK4, HAUS6, HDAC1, PRC1, ADNP, CDK17, NPHP1, ANKRD49
